Organism: Homo sapiens
Source: Rat Genome Database disease ontology annotations
Evidence codes: IAGP association of genotype and phenotype

Genes annotated directly (1):
- IL6ST (interleukin 6 cytokine family signal transducer): IAGP from ClinVar; IAGP from OMIM; IAGP from ClinVar PMID:25741868

Disease: immunodeficiency 94
A primary immunodeficiency disease that is characterized by lymphadenopathy, autoinflammation, immunodeficiency with hypogammaglobulinemia, and dysmorphic facial features and that has material basis in heterozygous gain-of-function mutation in the IL6ST gene on chromosome 5q11.
Identifier: DOID:0061064
Synonyms: IMD94; immunodeficiency 94 with autoinflammation and dysmorphic facies
Parent terms: is a autosomal dominant disease; is a Facies; is a Lymphadenopathy; is a Hereditary Autoinflammatory Diseases
